Organism: Danio rerio
Source: FishEnrichr library GO Biological Process 2018
Set type: genes annotated to a Gene Ontology biological process

Genes (51):
cidec, bik, bmp2b, gdf10a, cideb, wrn, gdf10b, gdf3, spaw, inhbab, bmp8a, ndr1, lft2, bnip3la, bmp10, zgc:73226, usp42, usp36, ptgis, clu, gdf6b, brd2a, gdf6a, bmp2a, bmp16,
bmp15, bmp4, zgc:153759, inhbb, gdf2, bnip3lb, lft1, abl2, zgc:153631, gdf9, prkn, abl1, bmp3, tgfb2, ppid, ndr2, gdf7, chek2, cidea, admp, gdf5, tgfb3, inhbaa, bmp6, perp,
bmp5

Gene list: regulation of programmed cell death (GO:0043067)
